# split hand-foot malformation 1 with sensorineural hearing loss

Organism: Drosophila melanogaster
Source: Alliance of Genome Resources disease annotations
Evidence codes: IEA electronic annotation

A split-hand/foot malformation characterized by split-hand/foot malformation and sensorineural hearing impairment that has material basis in homozygous mutation in the DLX5 gene on chromosome 7q21.

Associated genes (1):
- Dll (Distal-less): implicated via orthology, IEA based on DLX5 (Hsa)

Identifier: DOID:0090024
Synonyms: congenital deafness and split hands and feet; congenital deafness with split hands and feet; SHFM1D; split-hand/foot malformation 1 with sensorineural hearing loss, autosomal recessive
Parent terms: is a autosomal recessive disease; is a split hand-foot malformation; is a sensorineural hearing loss; is a Congenital Foot Deformities; is a Congenital Hand Deformities
